CBM complex
Homo sapiens, HGNC gene groups

References: PMID:25087226.

Identifier: HGNC group 1405

Members (3):
- BCL10 (BCL10 immune signaling adaptor)
- CARD11 (caspase recruitment domain family member 11)
- MALT1 (MALT1 paracaspase)
